GO term: norepinephrine uptake
Species: Mus musculus
Database: Gene Ontology annotations
Description: The directed movement of norepinephrine into a cell, typically presynaptic neurons or glial cells. Norepinephrine (3,4-dihydroxyphenyl-2-aminoethanol) is a hormone secreted by the adrenal medulla and a neurotransmitter in the sympathetic peripheral nervous system and in some tracts of the CNS. It is also the biosynthetic precursor of epinephrine.
Identifier: GO:0051620
Synonyms: levarterenol reuptake; levarterenol uptake; noradrenaline reuptake; noradrenaline uptake; norepinephrine import; norepinephrine reuptake
Parent terms: is a catecholamine uptake
Aspect: biological process
Evidence codes: IEA electronic annotation; IMP mutant phenotype; ISO sequence orthology

Genes annotated directly (8):
- Slc22a3 (solute carrier family 22 (organic cation transporter), member 3): involved in, IEA; ISO
- Slc18a1 (solute carrier family 18 (vesicular monoamine), member 1): involved in, ISO
- Slc6a2 (solute carrier family 6 (neurotransmitter transporter, noradrenalin), member 2): acts upstream of or within, ISO PMID:16024787 | involved in, IMP (occurs in brain) PMID:20858707; ISO; IEA
- Slc29a4 (solute carrier family 29 (nucleoside transporters), member 4): involved in, IMP (occurs in brain) PMID:20858707; IEA; ISO
- Slc22a1 (solute carrier family 22 (organic cation transporter), member 1): involved in, ISO; IEA
- Slc18a2 (solute carrier family 18 (vesicular monoamine), member 2): involved in, ISO
- Slc22a2 (solute carrier family 22 (organic cation transporter), member 2): involved in, IEA; ISO
- Slc6a3 (solute carrier family 6 (neurotransmitter transporter, dopamine), member 3): involved in, IEA
